Organism: Saccharomyces cerevisiae S288C
Source: Saccharomyces Genome Database phenotype annotations (part 6 of 11)

Genes whose perturbation gives this phenotype, continued:
- AIT1: null, systematic mutation set, nitrogen limitation, gene critical for growth in nitrogen-limited medium PMID:40205732
- TRM112: null, systematic mutation set, anaerobic conditions (YPD plus ergosterol and Tween-80 in th, heterozygous null mutants were sporulated, dissected, and incubated anaerobically to test growth of  PMID:16630279; null, classical genetics PMID:22956767
- CSE2: null, systematic mutation set, nitrogen limitation, gene critical for growth in nitrogen-limited medium PMID:40205732; null, systematic mutation set, sulfur limitation, gene critical for growth in sulfur-limited medium PMID:40205732
- DYN3: null, systematic mutation set, nitrogen limitation, gene critical for growth in nitrogen-limited medium PMID:40205732
- MEF2: null, classical genetics PMID:21414316; null, systematic mutation set, nitrogen limitation, gene critical for growth in nitrogen-limited medium PMID:40205732
- ENT1: overexpression, systematic mutation set PMID:16455487; null, systematic mutation set, lignocellulosic wheat straw hydrolysate (WSH) PMID:25287021
- ADH4: overexpression, systematic mutation set PMID:16455487
- MFB1: null, systematic mutation set, nitrogen limitation, gene critical for growth in nitrogen-limited medium PMID:40205732
- STE4: overexpression, systematic mutation set PMID:16455487
- ATG19: null, systematic mutation set, nitrogen limitation, gene critical for growth in nitrogen-limited medium PMID:40205732
- ANP1: overexpression, systematic mutation set PMID:16455487; null, systematic mutation set, lignocellulosic wheat straw hydrolysate (WSH) PMID:25287021
- AFT2: null, systematic mutation set, nitrogen limitation, gene critical for growth in nitrogen-limited medium PMID:40205732; null, systematic mutation set, sulfur limitation, gene critical for growth in sulfur-limited medium PMID:40205732
- IES3 (Ies3p): null, systematic mutation set, nitrogen limitation, gene critical for growth in nitrogen-limited medium PMID:40205732
- CLD1: overexpression, classical genetics PMID:24318983; null, systematic mutation set, sulfur limitation, gene critical for growth in sulfur-limited medium PMID:40205732
- VPS69: null, systematic mutation set, sulfur limitation, gene critical for growth in sulfur-limited medium PMID:40205732
- DFG16: overexpression, systematic mutation set PMID:16455487
- IRC7: null, systematic mutation set, nitrogen limitation, gene critical for growth in nitrogen-limited medium PMID:40205732
- VPS34: null, systematic mutation set, lignocellulosic wheat straw hydrolysate (WSH) PMID:25287021; overexpression, systematic mutation set, class 3 gene, negatively impacts growth for strains with 16 chromosomes but not those containing two PMID:39043187
- MAK31: null, systematic mutation set, nitrogen limitation, gene critical for growth in nitrogen-limited medium PMID:40205732; null, systematic mutation set, sulfur limitation, gene critical for growth in sulfur-limited medium PMID:40205732
- MDH1: null, systematic mutation set, sulfur limitation, gene critical for growth in sulfur-limited medium PMID:40205732
- NRK1: overexpression, systematic mutation set, class 3 gene, negatively impacts growth for strains with 16 chromosomes but not those containing two PMID:39043187; null, systematic mutation set, sulfur limitation, gene critical for growth in sulfur-limited medium PMID:40205732
- ERP4: null, systematic mutation set, nitrogen limitation, gene critical for growth in nitrogen-limited medium PMID:40205732
- ARL1: null, classical genetics PMID:15184059; null, systematic mutation set, nitrogen limitation, gene critical for growth in nitrogen-limited medium PMID:40205732
- AQR1 (Aqr1p): overexpression, systematic mutation set PMID:16455487
- AHK1: null, systematic mutation set, sulfur limitation, gene critical for growth in sulfur-limited medium PMID:40205732
- YPR096C: null, classical genetics PMID:37164009
- DIG2: null, systematic mutation set, nitrogen limitation, gene critical for growth in nitrogen-limited medium PMID:40205732
- GCN3: reduction of function, classical genetics PMID:32554487; null, systematic mutation set, nitrogen limitation, gene critical for growth in nitrogen-limited medium PMID:40205732; null, systematic mutation set, sulfur limitation, gene critical for growth in sulfur-limited medium PMID:40205732
- YOR283W: null, systematic mutation set, nitrogen limitation, gene critical for growth in nitrogen-limited medium PMID:40205732
- MAK16: reduction of function, classical genetics, severe growth defect PMID:41231949
- YNL146W: null, systematic mutation set, nitrogen limitation, gene critical for growth in nitrogen-limited medium PMID:40205732; null, systematic mutation set, sulfur limitation, gene critical for growth in sulfur-limited medium PMID:40205732
- COA2: null, systematic mutation set, sulfur limitation, gene critical for growth in sulfur-limited medium PMID:40205732
- ACT1: conditional, classical genetics PMID:2656402; reduction of function, classical genetics PMID:1935913
- CDC31: overexpression, systematic mutation set PMID:16455487
- MIC60: null, systematic mutation set, nitrogen limitation, gene critical for growth in nitrogen-limited medium PMID:40205732; null, systematic mutation set, sulfur limitation, gene critical for growth in sulfur-limited medium PMID:40205732
- SPC1: null, systematic mutation set, sulfur limitation, gene critical for growth in sulfur-limited medium PMID:40205732
- NSA2: overexpression, systematic mutation set PMID:16455487
- ABF2: overexpression, systematic mutation set PMID:16455487
- RSF1: null, systematic mutation set, sulfur limitation, gene critical for growth in sulfur-limited medium PMID:40205732
- GTF1: null, systematic mutation set, nitrogen limitation, gene critical for growth in nitrogen-limited medium PMID:40205732
- LEA1: null, systematic mutation set, lignocellulosic wheat straw hydrolysate (WSH) PMID:25287021
- SMY2: overexpression, systematic mutation set PMID:16455487
- GIM4: null, systematic mutation set, lignocellulosic wheat straw hydrolysate (WSH) PMID:25287021
- DAT1: null, systematic mutation set, nitrogen limitation, gene critical for growth in nitrogen-limited medium PMID:40205732; null, systematic mutation set, sulfur limitation, gene critical for growth in sulfur-limited medium PMID:40205732
- DEG1: null, systematic mutation set, lignocellulosic wheat straw hydrolysate (WSH) PMID:25287021
- HOS4: null, systematic mutation set, nitrogen limitation, gene critical for growth in nitrogen-limited medium PMID:40205732
- HXT1: overexpression, systematic mutation set PMID:16455487
- ECM4: null, systematic mutation set, nitrogen limitation, gene critical for growth in nitrogen-limited medium PMID:40205732
- PHR1: overexpression, systematic mutation set PMID:16455487
- MIP6: overexpression, systematic mutation set PMID:16455487
- PSF3: reduction of function, classical genetics PMID:38773883
- RHO3: repressible, classical genetics, slow growth PMID:15563607
- PAT1 (deadenylation-dependent mRNA-decapping factor PAT1): overexpression, systematic mutation set PMID:16455487
- ATG20: null, systematic mutation set, lignocellulosic wheat straw hydrolysate (WSH) PMID:25287021
- RRP4: conditional, classical genetics, permissive temperature (25°C), growth reduced compared to parental strain PMID:8600032; reduction of function, classical genetics PMID:36861343
- RIM21 (Rim21p): overexpression, systematic mutation set PMID:16455487
- HSP26: null, systematic mutation set, nitrogen limitation, gene critical for growth in nitrogen-limited medium PMID:40205732
- HNM1: overexpression, systematic mutation set PMID:16455487
- DID2: null, systematic mutation set, lignocellulosic wheat straw hydrolysate (WSH) PMID:25287021; null, systematic mutation set, sulfur limitation, gene critical for growth in sulfur-limited medium PMID:40205732
- CWC23: null, classical genetics PMID:10029993; null, classical genetics PMID:17438278
- YGR151C: null, systematic mutation set, sulfur limitation, gene critical for growth in sulfur-limited medium PMID:40205732
- YNL171C: null, systematic mutation set, anaerobic conditions (YPD plus ergosterol and Tween-80 in th, heterozygous null mutants were sporulated, dissected, and incubated anaerobically to test growth of  PMID:16630279
- MPC54: null, systematic mutation set, nitrogen limitation, gene critical for growth in nitrogen-limited medium PMID:40205732; null, systematic mutation set, sulfur limitation, gene critical for growth in sulfur-limited medium PMID:40205732
- MRPL37: null, systematic mutation set, nitrogen limitation, gene critical for growth in nitrogen-limited medium PMID:40205732
- GIN4 (protein kinase GIN4): null, systematic mutation set, lignocellulosic wheat straw hydrolysate (WSH) PMID:25287021
- YGR219W: null, systematic mutation set, nitrogen limitation, gene critical for growth in nitrogen-limited medium PMID:40205732; null, systematic mutation set, sulfur limitation, gene critical for growth in sulfur-limited medium PMID:40205732
- GPN3: repressible, classical genetics, drastic growth inhibition PMID:23324351
- RGR1: overexpression, systematic mutation set PMID:16455487
- KTA1: null, systematic mutation set, nitrogen limitation, gene critical for growth in nitrogen-limited medium PMID:40205732
- YGR174W-A: null, systematic mutation set, sulfur limitation, gene critical for growth in sulfur-limited medium PMID:40205732
- IFA38: overexpression, systematic mutation set PMID:16455487; null, systematic mutation set, nitrogen limitation, gene critical for growth in nitrogen-limited medium PMID:40205732
- YJR037W: null, systematic mutation set, sulfur limitation, gene critical for growth in sulfur-limited medium PMID:40205732
- YMR031W-A: null, systematic mutation set, lignocellulosic wheat straw hydrolysate (WSH) PMID:25287021
- PIR5: null, systematic mutation set, nitrogen limitation, gene critical for growth in nitrogen-limited medium PMID:40205732
- STF2: null, systematic mutation set, nitrogen limitation, gene critical for growth in nitrogen-limited medium PMID:40205732
- YLR001C: null, systematic mutation set, nitrogen limitation, gene critical for growth in nitrogen-limited medium PMID:40205732
- IRC21 (Irc21p): overexpression, systematic mutation set PMID:16455487
- YDL118W: null, systematic mutation set, sulfur limitation, gene critical for growth in sulfur-limited medium PMID:40205732
- FMN1: conditional, classical genetics, permissive temperature (22°C) PMID:32054832
- RCH1: overexpression, systematic mutation set PMID:16455487
- SDP1: null, systematic mutation set, sulfur limitation, gene critical for growth in sulfur-limited medium PMID:40205732
- YPR127W: null, systematic mutation set, nitrogen limitation, gene critical for growth in nitrogen-limited medium PMID:40205732; null, systematic mutation set, sulfur limitation, gene critical for growth in sulfur-limited medium PMID:40205732
- ERV1: null, systematic mutation set, anaerobic conditions (YPD plus ergosterol and Tween-80 in th, heterozygous null mutants were sporulated, dissected, and incubated anaerobically to test growth of  PMID:16630279
- PBP2: overexpression, systematic mutation set PMID:16455487
- ATG21: null, systematic mutation set, nitrogen limitation, gene critical for growth in nitrogen-limited medium PMID:40205732
- ERP3: null, systematic mutation set, nitrogen limitation, gene critical for growth in nitrogen-limited medium PMID:40205732
- UBI4: null, classical genetics, zinc-deficient conditions, ubi4-Δ mutants exhibit severe growth defect in zinc-deficient conditions PMID:27432887
- YSW1: null, systematic mutation set, nitrogen limitation, gene critical for growth in nitrogen-limited medium PMID:40205732
- RED1: overexpression, systematic mutation set PMID:16455487
- YAR035C-A: null, systematic mutation set, nitrogen limitation, gene critical for growth in nitrogen-limited medium PMID:40205732; null, systematic mutation set, sulfur limitation, gene critical for growth in sulfur-limited medium PMID:40205732
- MYG1: null, classical genetics, minimal media PMID:31081026; null, systematic mutation set, sulfur limitation, gene critical for growth in sulfur-limited medium PMID:40205732
- MID1: null, systematic mutation set, nitrogen limitation, gene critical for growth in nitrogen-limited medium PMID:40205732; null, systematic mutation set, sulfur limitation, gene critical for growth in sulfur-limited medium PMID:40205732
- HMO1: null, classical genetics PMID:8969238
- YDR220C: null, systematic mutation set, nitrogen limitation, gene critical for growth in nitrogen-limited medium PMID:40205732
- CDC10 (septin CDC10): reduction of function, classical genetics, mild, but clearly detectable growth defect PMID:38184752; reduction of function, classical genetics, growth is severely impeded, based on the role of the hydrophobic crest in assembly of septin octamer PMID:38184752
- BUD32: null, classical genetics, slow growth relative to wt PMID:12914926; null, classical genetics PMID:19021767; reduction of function, classical genetics, slow growth that is less severe than that of the null mutant PMID:19021767; 3 more
- FKS1: null, classical genetics, slow growth partially suppressed with the addition of 10 mM CaCl2 and exacerbated by 4 mM EGTA PMID:7510323; null, systematic mutation set, lignocellulosic wheat straw hydrolysate (WSH) PMID:25287021; null, classical genetics, significantly reduced growth relative to wt PMID:36949198
- ADP1: overexpression, systematic mutation set PMID:16455487
- MLC2: null, systematic mutation set, nitrogen limitation, gene critical for growth in nitrogen-limited medium PMID:40205732
- SMT3: overexpression, systematic mutation set PMID:16455487
- RAD26: overexpression, systematic mutation set PMID:16455487
- BUD25: null, systematic mutation set, lignocellulosic wheat straw hydrolysate (WSH) PMID:25287021
- MCM1: repressible, classical genetics PMID:21190544
- RIM9: null, systematic mutation set, sulfur limitation, gene critical for growth in sulfur-limited medium PMID:40205732
- SNG1 (Sng1p): overexpression, systematic mutation set PMID:16455487
- RPL21B: overexpression, systematic mutation set PMID:16455487
- SUA7: reduction of function, classical genetics PMID:27688401
- HEK2: overexpression, systematic mutation set PMID:16455487
- RBL2: null, systematic mutation set, nitrogen limitation, gene critical for growth in nitrogen-limited medium PMID:40205732
- YOR218C: null, systematic mutation set, anaerobic conditions (YPD plus ergosterol and Tween-80 in th, heterozygous null mutants were sporulated, dissected, and incubated anaerobically to test growth of  PMID:16630279
- SYH1 (Syh1p): overexpression, classical genetics, moderate levels of overexpression PMID:18327588; null, systematic mutation set, nitrogen limitation, gene critical for growth in nitrogen-limited medium PMID:40205732; null, systematic mutation set, sulfur limitation, gene critical for growth in sulfur-limited medium PMID:40205732
- TIM18: null, systematic mutation set, nitrogen limitation, gene critical for growth in nitrogen-limited medium PMID:40205732
- MLO127: null, systematic mutation set, nitrogen limitation, gene critical for growth in nitrogen-limited medium PMID:40205732
- HAM1: null, systematic mutation set, sulfur limitation, gene critical for growth in sulfur-limited medium PMID:40205732
- YNL046W: overexpression, systematic mutation set PMID:16455487
- CAT2: overexpression, systematic mutation set PMID:16455487
- YLR252W: null, systematic mutation set, nitrogen limitation, gene critical for growth in nitrogen-limited medium PMID:40205732
- YLR366W: overexpression, systematic mutation set PMID:16455487
- LAP2: null, systematic mutation set, nitrogen limitation, gene critical for growth in nitrogen-limited medium PMID:40205732; null, systematic mutation set, sulfur limitation, gene critical for growth in sulfur-limited medium PMID:40205732
- YPT52: null, systematic mutation set, nitrogen limitation, gene critical for growth in nitrogen-limited medium PMID:40205732; null, systematic mutation set, sulfur limitation, gene critical for growth in sulfur-limited medium PMID:40205732
- GAR1: overexpression, systematic mutation set PMID:16455487
- CAC2: null, systematic mutation set, nitrogen limitation, gene critical for growth in nitrogen-limited medium PMID:40205732; null, systematic mutation set, sulfur limitation, gene critical for growth in sulfur-limited medium PMID:40205732
- RPL34A: overexpression, systematic mutation set PMID:16455487
- MRC1: null, systematic mutation set, nitrogen limitation, gene critical for growth in nitrogen-limited medium PMID:40205732; null, systematic mutation set, sulfur limitation, gene critical for growth in sulfur-limited medium PMID:40205732
- VPS24: null, systematic mutation set, nitrogen limitation, gene critical for growth in nitrogen-limited medium PMID:40205732; null, systematic mutation set, sulfur limitation, gene critical for growth in sulfur-limited medium PMID:40205732
- SWI4: overexpression, systematic mutation set PMID:16455487
- YMR315W: null, systematic mutation set, nitrogen limitation, gene critical for growth in nitrogen-limited medium PMID:40205732; null, systematic mutation set, sulfur limitation, gene critical for growth in sulfur-limited medium PMID:40205732
- RPL3: reduction of function, classical genetics PMID:33330942
- ACE2: null, systematic mutation set, nitrogen limitation, gene critical for growth in nitrogen-limited medium PMID:40205732
- IME2: null, systematic mutation set, nitrogen limitation, gene critical for growth in nitrogen-limited medium PMID:40205732
- YMR254C (uncharacterized protein): null, systematic mutation set, nitrogen limitation, gene critical for growth in nitrogen-limited medium PMID:40205732; null, systematic mutation set, sulfur limitation, gene critical for growth in sulfur-limited medium PMID:40205732
- MKK1: activation, classical genetics, growth when overexpressed is ~25 fold reduced relative to the control PMID:10523653
- CAF120: null, systematic mutation set, nitrogen limitation, gene critical for growth in nitrogen-limited medium PMID:40205732
- VVS1: overexpression, systematic mutation set PMID:16455487
- ITT1: null, systematic mutation set, nitrogen limitation, gene critical for growth in nitrogen-limited medium PMID:40205732
- RPL7A: null, classical genetics PMID:19466602
- YOR029W: overexpression, systematic mutation set PMID:16455487; null, systematic mutation set, sulfur limitation, gene critical for growth in sulfur-limited medium PMID:40205732
- YPR130C: null, systematic mutation set, nitrogen limitation, gene critical for growth in nitrogen-limited medium PMID:40205732
- HHT2: overexpression, systematic mutation set PMID:16455487; null, classical genetics PMID:22553361; conditional, classical genetics, permissive temperature (30°C), experiments were done in an hht1 hhf1 null mutant background to reveal hht2 mutant phenotypes PMID:25711831
- FPK1: null, systematic mutation set, nitrogen limitation, gene critical for growth in nitrogen-limited medium PMID:40205732
- BFA1: null, systematic mutation set, sulfur limitation, gene critical for growth in sulfur-limited medium PMID:40205732
- YSP3: null, systematic mutation set, nitrogen limitation, gene critical for growth in nitrogen-limited medium PMID:40205732
- OPI10: null, systematic mutation set, sulfur limitation, gene critical for growth in sulfur-limited medium PMID:40205732
- ERV25: null, systematic mutation set, nitrogen limitation, gene critical for growth in nitrogen-limited medium PMID:40205732; null, systematic mutation set, sulfur limitation, gene critical for growth in sulfur-limited medium PMID:40205732
- PDR16: null, systematic mutation set, nitrogen limitation, gene critical for growth in nitrogen-limited medium PMID:40205732
- PHM8: overexpression, systematic mutation set PMID:16455487
- EFM2: null, systematic mutation set, nitrogen limitation, gene critical for growth in nitrogen-limited medium PMID:40205732; null, systematic mutation set, sulfur limitation, gene critical for growth in sulfur-limited medium PMID:40205732
- YOR342C: null, systematic mutation set, nitrogen limitation, gene critical for growth in nitrogen-limited medium PMID:40205732; null, systematic mutation set, sulfur limitation, gene critical for growth in sulfur-limited medium PMID:40205732
- RTT101: overexpression, systematic mutation set, class 3 gene, negatively impacts growth for strains with 16 chromosomes but not those containing two PMID:39043187
- LOH1: null, systematic mutation set, sulfur limitation, gene critical for growth in sulfur-limited medium PMID:40205732
- OPI9: null, systematic mutation set, lignocellulosic wheat straw hydrolysate (WSH) PMID:25287021
- SPO75: overexpression, systematic mutation set PMID:16455487; null, systematic mutation set, nitrogen limitation, gene critical for growth in nitrogen-limited medium PMID:40205732
- SRP68 (signal recognition particle subunit SRP68): overexpression, systematic mutation set PMID:16455487
- SNI445: null, systematic mutation set, nitrogen limitation, gene critical for growth in nitrogen-limited medium PMID:40205732
- TTI2: conditional, classical genetics, permissive temperature (30°C), slight reduction in growth PMID:27172216; conditional, classical genetics, permissive temperature (30°C), reduction in growth PMID:27172216
- COR1 (ubiquinol--cytochrome-c reductase subunit COR1): null, systematic mutation set, nitrogen limitation, gene critical for growth in nitrogen-limited medium PMID:40205732
- TLG2: null, systematic mutation set, lignocellulosic wheat straw hydrolysate (WSH) PMID:25287021; null, systematic mutation set, sulfur limitation, gene critical for growth in sulfur-limited medium PMID:40205732
- BRL1: conditional, classical genetics, permissive temperature (23°C), limited growth PMID:26432634; conditional, classical genetics, permissive temperature (30°C), strong negative effect on growth PMID:35293775; overexpression, classical genetics, severe growth defect PMID:35293775; 1 more
- ARH1: null, systematic mutation set, anaerobic conditions (YPD plus ergosterol and Tween-80 in th, heterozygous null mutants were sporulated, dissected, and incubated anaerobically to test growth of  PMID:16630279
- NTC20: null, systematic mutation set, nitrogen limitation, gene critical for growth in nitrogen-limited medium PMID:40205732
- SDT1: overexpression, classical genetics PMID:19846558
- PRY2 (sterol-binding protein): null, systematic mutation set, nitrogen limitation, gene critical for growth in nitrogen-limited medium PMID:40205732; null, systematic mutation set, sulfur limitation, gene critical for growth in sulfur-limited medium PMID:40205732
- PRS4: null, systematic mutation set, nitrogen limitation, gene critical for growth in nitrogen-limited medium PMID:40205732
- NRP1: null, systematic mutation set, lignocellulosic wheat straw hydrolysate (WSH) PMID:25287021
- SUT468 (ncRNA): null, classical genetics, YPD PMID:33493158
- TRR1: null, classical genetics, low iron conditions (20 uM iron (ferrous ammonium sulfate)), severe growth defect PMID:18406344; null, classical genetics, medium lacking glutathione, addition of 100-200 uM glutathione improves growth to wildtype levels PMID:21478822; null, classical genetics, zinc deficiency PMID:24022485; 1 more
- NHP6A: null, systematic mutation set, sulfur limitation, gene critical for growth in sulfur-limited medium PMID:40205732
- YJR128W (uncharacterized protein): null, systematic mutation set, sulfur limitation, gene critical for growth in sulfur-limited medium PMID:40205732
- FUM1: null, systematic mutation set, nitrogen limitation, gene critical for growth in nitrogen-limited medium PMID:40205732; null, systematic mutation set, sulfur limitation, gene critical for growth in sulfur-limited medium PMID:40205732
- CPP3: null, systematic mutation set, nitrogen limitation, gene critical for growth in nitrogen-limited medium PMID:40205732; null, systematic mutation set, sulfur limitation, gene critical for growth in sulfur-limited medium PMID:40205732
- APE1 (metalloaminopeptidase APE1): null, systematic mutation set, sulfur limitation, gene critical for growth in sulfur-limited medium PMID:40205732
- COX23: null, systematic mutation set, sulfur limitation, gene critical for growth in sulfur-limited medium PMID:40205732
- HPA3: overexpression, classical genetics PMID:23775086
- CGR1: null, systematic mutation set, sulfur limitation, gene critical for growth in sulfur-limited medium PMID:40205732
- SHM2: null, classical genetics PMID:8852837; null, systematic mutation set, nitrogen limitation, gene critical for growth in nitrogen-limited medium PMID:40205732
- YOL035C: null, systematic mutation set, sulfur limitation, gene critical for growth in sulfur-limited medium PMID:40205732
- CTK1: null, classical genetics PMID:1820212; null, classical genetics PMID:15520468; null, classical genetics, severe growth defect PMID:17545469; 1 more
- PEX8: overexpression, systematic mutation set PMID:16455487; null, systematic mutation set, nitrogen limitation, gene critical for growth in nitrogen-limited medium PMID:40205732; null, systematic mutation set, sulfur limitation, gene critical for growth in sulfur-limited medium PMID:40205732
- YOR309C: overexpression, systematic mutation set PMID:16455487
- GID11: null, systematic mutation set, nitrogen limitation, gene critical for growth in nitrogen-limited medium PMID:40205732
- FMP10: null, classical genetics PMID:39623166
- RHO5: null, systematic mutation set, nitrogen limitation, gene critical for growth in nitrogen-limited medium PMID:40205732; null, systematic mutation set, sulfur limitation, gene critical for growth in sulfur-limited medium PMID:40205732
- YGR266W: null, systematic mutation set, nitrogen limitation, gene critical for growth in nitrogen-limited medium PMID:40205732
- FRK1: overexpression, classical genetics, severe growth defect when overexpressed; suppressed in a bfa1 and an elm1 null mutant PMID:37509134
- SEG2: null, systematic mutation set, sulfur limitation, gene critical for growth in sulfur-limited medium PMID:40205732
- YLR124W: null, systematic mutation set, sulfur limitation, gene critical for growth in sulfur-limited medium PMID:40205732
- TDA9: null, systematic mutation set, nitrogen limitation, gene critical for growth in nitrogen-limited medium PMID:40205732; null, systematic mutation set, sulfur limitation, gene critical for growth in sulfur-limited medium PMID:40205732
- LAA2 (Laa2p): null, systematic mutation set, nitrogen limitation, gene critical for growth in nitrogen-limited medium PMID:40205732
- ELP6: null, systematic mutation set, nitrogen limitation, gene critical for growth in nitrogen-limited medium PMID:40205732
- CIN1: null, systematic mutation set, sulfur limitation, gene critical for growth in sulfur-limited medium PMID:40205732
- SEY1: null, systematic mutation set, nitrogen limitation, gene critical for growth in nitrogen-limited medium PMID:40205732
- RPL29: null, systematic mutation set, sulfur limitation, gene critical for growth in sulfur-limited medium PMID:40205732
- YHP1: overexpression, systematic mutation set PMID:16455487
- FEX1: overexpression, systematic mutation set PMID:16455487
- YKL031W: null, systematic mutation set, nitrogen limitation, gene critical for growth in nitrogen-limited medium PMID:40205732
- RPF2: overexpression, systematic mutation set PMID:16455487
- CCZ1: null, classical genetics PMID:15184059; overexpression, systematic mutation set PMID:16455487; null, systematic mutation set, lignocellulosic wheat straw hydrolysate (WSH) PMID:25287021
- ADG3: null, systematic mutation set, sulfur limitation, gene critical for growth in sulfur-limited medium PMID:40205732
- OSW7: overexpression, systematic mutation set PMID:16455487
- TVS1: null, systematic mutation set, nitrogen limitation, gene critical for growth in nitrogen-limited medium PMID:40205732; null, systematic mutation set, sulfur limitation, gene critical for growth in sulfur-limited medium PMID:40205732
- CEX1: null, systematic mutation set, sulfur limitation, gene critical for growth in sulfur-limited medium PMID:40205732
- MSN4: overexpression, systematic mutation set PMID:16455487
- RAD7: null, systematic mutation set, sulfur limitation, gene critical for growth in sulfur-limited medium PMID:40205732
- LEO1: null, systematic mutation set, lignocellulosic wheat straw hydrolysate (WSH) PMID:25287021
- MYO4: overexpression, systematic mutation set PMID:16455487
- YNL193W: null, systematic mutation set, nitrogen limitation, gene critical for growth in nitrogen-limited medium PMID:40205732; null, systematic mutation set, sulfur limitation, gene critical for growth in sulfur-limited medium PMID:40205732
- ATP15: reduction of function, classical genetics PMID:25954304
- SEC14: repressible, classical genetics PMID:26956608
- HCM1: null, classical genetics PMID:23481038
- YLR140W: null, systematic mutation set, anaerobic conditions (YPD plus ergosterol and Tween-80 in th, heterozygous null mutants were sporulated, dissected, and incubated anaerobically to test growth of  PMID:16630279
- HSP82: unspecified, classical genetics, slow growth rate and cells that proceed directly from log phase to stationary phase without a diauxi PMID:37068581; reduction of function, classical genetics, Mutant barely grows under optimal conditions PMID:37120429
- HAC1: overexpression, systematic mutation set PMID:16455487
- SND2: null, systematic mutation set, nitrogen limitation, gene critical for growth in nitrogen-limited medium PMID:40205732; null, systematic mutation set, sulfur limitation, gene critical for growth in sulfur-limited medium PMID:40205732
- NAP1: null, classical genetics, slight reduction in polysome levels, and increased monosome (80S) levels PMID:31062022
- MSN2: overexpression, systematic mutation set PMID:16455487; null, systematic mutation set, lignocellulosic wheat straw hydrolysate (WSH) PMID:25287021
- GSP2: overexpression, systematic mutation set PMID:16455487

Phenotype: vegetative growth: decreased
Growth under standard culture conditions (liquid or solid media).
Child terms with annotated genes: vegetative growth: decreased (glucose) (1); vegetative growth: decreased (5-hydroxymethylfurfural | acetic acid | furfural) (214); vegetative growth: decreased (phenylalanine) (1); vegetative growth: decreased (D-glucose) (1); vegetative growth: decreased (paraquat) (1); vegetative growth: decreased (iron(2+) sulfate) (1); vegetative growth: decreased (tyrosine) (1); vegetative growth: decreased (sirolimus) (2); vegetative growth: decreased (sodium chloride) (2); vegetative growth: decreased (D-serine) (1); vegetative growth: decreased (lithium chloride) (1); vegetative growth: decreased (6-azauracil) (1); vegetative growth: decreased (cadmium(2+)) (1); vegetative growth: decreased (thiamine(1+)) (1); vegetative growth: decreased (zinc dichloride) (2); vegetative growth: decreased (oleate) (1)
